CNTN5 (Homo sapiens): relations recorded in MSigDB transcription factor motif sets

CNTN5 has its expression controlled by PDX1; TCF3.